Relations of Saccharomyces cerevisiae CPA1 in curated interaction databases, through Pathway Commons

CPA1 interacts with CCT8 (IntAct) [PMID 16429126]; CLN2 (IntAct) [PMID 16429126]; CPA2 (IntAct/BioGRID) [PMID 16429126, 16554755]; FAS1 (IntAct) [PMID 16429126]; HAT1 (IntAct) [PMID 16429126]; NAB2 (BioGRID) [PMID 19840948]; PRO1 (IntAct) [PMID 16429126]; PSD2 (IntAct) [PMID 16429126]; RAD51 (IntAct) [PMID 16429126]; RPL18A (IntAct) [PMID 16429126]; RPL38 (IntAct) [PMID 16429126]; RPN1 (BioGRID) [PMID 18757749]; RPN2 (IntAct) [PMID 16429126]; SSA1 (IntAct) [PMID 19536198]; TCP1 (IntAct) [PMID 19536198]; USO1 (IntAct) [PMID 16429126].
CPA1 is in a complex with CPA2 (IntAct) [PMID 206535, 8626695, 14681455].